Organism: Caenorhabditis elegans
Source: Gene Ontology annotations
Aspect: biological process
Evidence codes: IBA biological aspect of ancestor

Genes annotated directly (1):
- apd-3 (AP-3 complex subunit delta;AP-3 complex subunit delta domain-containing protein): involved in, IBA

GO term: synaptic vesicle budding from endosome
Budding of synaptic vesicles during the formation of constitutive recycling vesicles from early endosomes.
Identifier: GO:0016182
Synonyms: synaptic vesicle budding involved in synaptic vesicle exocytosis
Parent terms: is a intracellular transport; is a synaptic vesicle budding; is a vesicle-mediated transport in synapse; part of synaptic vesicle recycling via endosome
